# NFAT5 (nuclear factor of activated T cells 5)

Organism: Homo sapiens
Source: TFLink, small-scale evidence

Targets (6):
- CCL2 (C-C motif chemokine ligand 2): inferred by curator [TRRUST]; PMID 29087512, 22619484
- CYP3A7 (cytochrome P450 family 3 subfamily A member 7): inferred by curator [TRRUST]; PMID 17600221, 29087512
- LCN2 (lipocalin 2): inferred by curator [IntAct_via_DoRothEA]; PMID 22266867, 24234451
- LTB (lymphotoxin beta): inferred by curator [TRRUST]; PMID 29087512, 11485737
- S100A4 (S100 calcium binding protein A4): chromatin immunoprecipitation assay, inferred by curator [GTRD, HTRI, IntAct_via_DoRothEA]; PMID 22266867, 24234451, 21289293, 27924024, 22900683
- TNF (tumor necrosis factor): chromatin immunoprecipitation assay, inferred by curator [HTRI, ORegAnno, TRRUST]; PMID 26578589, 11485737, 16027109, 29087512, 22900683
